Levator palpebrae superioris atrophy
Homo sapiens, Human Phenotype Ontology gene annotations

Atrophy of the levator palpebrae superioris, the extraocular muscle that elevates the superior eyelid.

Identifier: HP:0012241
Parent terms: is a Abnormal levator palpebrae superioris morphology

Genes with this phenotype in their diseases (6):
- TUBB3 (tubulin beta 3 class III): Congenital fibrosis of extraocular muscles (ORPHA:45358, very frequent); fibrosis of extraocular muscles, congenital, 3A, with or without extraocular involvement (OMIM:600638)
- COL25A1 (collagen type XXV alpha 1 chain): Congenital fibrosis of extraocular muscles (ORPHA:45358, very frequent)
- KIF21A (kinesin family member 21A): Congenital fibrosis of extraocular muscles (ORPHA:45358, very frequent); congenital fibrosis of extraocular muscles type 1 (OMIM:135700)
- TUBB2B (tubulin beta 2B class IIb): Congenital fibrosis of extraocular muscles (ORPHA:45358, very frequent)
- PHOX2A (paired like homeobox 2A): Congenital fibrosis of extraocular muscles (ORPHA:45358, very frequent)
- TUBA1A (tubulin alpha 1a): Congenital fibrosis of extraocular muscles (ORPHA:45358, very frequent)
